Gene group: 5-hydroxytryptamine receptors, G protein-coupled (HTR)
Species: Homo sapiens
Database: HGNC gene groups
Identifier: HGNC group 170
Parent terms: subgroup of Amine receptors; subgroup of 5-hydroxytryptamine receptors (HTR)

Members (13):
HTR1A, HTR1B, HTR1D, HTR1E, HTR1F, HTR2A, HTR2B, HTR2C, HTR4, HTR5A, HTR5BP, HTR6, HTR7
